Organism: Macaca mulatta
Source: Gene Ontology annotations
Aspect: biological process
Evidence codes: IBA biological aspect of ancestor; IEA electronic annotation

Genes annotated directly (2):
- DCXR (dicarbonyl and L-xylulose reductase): involved in, IBA; IEA
- XYLB (xylulokinase): involved in, IEA; IBA

GO term: xylulose metabolic process
The chemical reactions and pathways involving xylulose, the ketopentose threo-2-pentulose.
Identifier: GO:0005997
Synonyms: xylulose metabolism
Parent terms: is a pentose metabolic process
